Organism: Homo sapiens
Source: Harmonizome dataset Pathway Commons Protein-Protein Interactions
Set type: interacting protein
Association: protein-protein associations from low-throughput or high-throughput protein-protein interaction data
Measurement: association by data aggregation

Genes (2181):
CHUK, RARS1, CAPZA1, ATP2B4, USP7, SOS1, SMAD3, NAA38, RPL38, EPHB2, VAV1, CDKN1B, KRT16, CRK, ATG3, RCC1, PPP2R5C, HSPA8, DLG2, ACOT8, PSMD11, DNM2, HBG2, STARD5, ATF3,
EEF1G, SHB, GNAS, CDK2, CDK12, CHI3L1, FLI1, GABPA, FGD4, MYH10, GP1BB, SMC2, DUSP3, FGFR2, EWSR1, TUBB, SH2D3C, NDEL1, CYCS, ACTR2, PPP2R1A, COPB1, PICALM, AKT1S1, TM9SF1,
NCK2, ESD, CUL4B, STAT1, NUP93, PPP1R9B, RPL18, ARRB2, G6PD, CFL1, YES1, TSG101, DDX17, DAPK1, AP1M2, LPCAT2, PSMD6, IGF1, FUS, KSR2, TNFRSF14, SPEG, ZC3H15, ADCK1, RAB19,
DDOST, RAP1A, NRG1, NDE1, H3-4, UBR4, FUBP3, MAP3K10, RAP1B, MED1, ECT2, RMND1, IGF2BP1, STK16, WNT5A, RAB1A, NTRK3, NOLC1, COPG2, MACROD1, EIF2D, UBR5, ABCD1, ARF1, CADPS2,
DUSP6, RPL13A, AP3B1, ACTG2, EPHB1, CCT6A, PXN, SRP14, GAB1, VPS18, CTSD, HRNR, RAB25, LDHB, TBC1D17, PPM1B, PCMT1, WASH2P, IPO8, CXCL11, ACBD5, CXCL9, TUBA4A, SFT2D2, DUSP22,
MRTFA, ATP6V1C2, ATP5F1B, GRK3, GRN, S1PR2, EIF3L, TRPV6, LASP1, PLK4, ENAH, SNX7, S1PR4, CIB1, GNAZ, SH2D1A, KRT6A, RPS6KA4, ELK1, RPS6KB1, ZRANB2, PLK1, STIM1, DHPS, PKN2,
IQGAP3, SCAMP4, RPL7A, AP3M1, TUBB8, CD2AP, DNAJC7, POU5F1, PIK3R4, TNFSF11, ARHGAP4, PHGDH, PSMA4, EFTUD2, FAR1, PPIH, MACF1, UHRF1, BSN, NTN1, DTNBP1, STIP1, CDC37, CARS1, MAP4K2,
LRCH4, KLC4, CAD, LRP11, FGF23, DDX6, CNOT10, GOLT1B, KIF11, AHNAK, ATG5, RAB11A, EIF4A1, SNX27, FGF3, EIF2S2, VAMP8, EIF4A2, RARG, RPS7, MTA2, SRP72, DCD, FSCN1, MTHFD1,
KIF5C, RRM1, TRPC6, RAN, EIF3J, WDR36, RAB3GAP1, RBM3, NHERF2, VPS35, HMGA1, SNRNP200, TGIF1, UCHL3, MAP3K4, SIK3, ACLY, AP1B1, CDK3, PDX1, UBQLN2, PAK1, SNRPA1, PITPNB, CENPF,
IRS2, MATK, DOCK1, HOOK1, RBX1, STX5, ARHGAP9, RTN3, NRAS, EPN1, MAPK15, RPS10, BTK, ERAP1, RPS6KA6, MYO1F, RPN2, PLAA, PCTP, PF4, OSBPL3, RPL18A, PPP1R7, AP3D1, LMNB1,
VPS36, ERBB4, RAB14, HLA-C, COPA, MAPKAPK2, SAG, PRKACB, EIF3H, SARS1, CSNK1D, LCP1, DOCK6, ELMO2, PSMD9, SRPRA, USH1C, MCTS1, AFDN, JUNB, RALA, TNFRSF25, NONO, CRP, SNRPD2,
TRIM24, SPC25, IGF2BP2, IDH1, NF1, PLCB3, PPIL1, ANAPC7, SPTAN1, POLR2E, PTPN7, PLOD1, HSD17B4, VIPAS39, CNGA3, ARL6IP1, ZMPSTE24, CAPN1, EPHB4, NUP155, SLC25A3, SP1, ALOX5, EZR, PRMT5,
VDR, HSPA1L, ERH, CASP9, PDIA6, PLA2G4B, TUBB6, LYPLA2, VTA1, LEMD3, AIP, PRKAA1, PRKCZ, IGF1R, RIN1, APPL2, SKP1, MELK, KLF11, BLNK, CUL5, AIDA, MYCBP, CANX, GALK1,
SF3B2, RACK1, VSNL1, COPG1, MAP3K2, PRPF3, SCCPDH, NOMO1, SPI1, TTC19, INPPL1, PPID, CTTN, TAB1, MTREX, AARS1, HTATSF1, HSPA9, SLC24A2, JUND, PRKAG1, LAMTOR3, ELF5, FLNB, YWHAB,
DNAJA2, TP53BP2, RANGAP1, IQGAP1, ATXN2L, EXOC4, COG4, RAB21, FZD2, BCCIP, IL6, PTBP1, ELF3, PSMA7, PHF3, VAV2, KIT, SELENBP1, DUSP7, TTK, RPL6, TTC39B, PKN1, BRCA1, RAB5C,
F2R, GADD45A, BNIP1, GM2A, PHKA2, FGD3, STOML2, NCOA2, WDR26, AGTR1, FBL, TECR, DHX9, ROCK2, ARHGEF2, GTF2B, IST1, RABL6, SLC25A33, CORO1C, URGCP, ESPL1, RAB20, VARS1, PPP2R1B,
ERGIC2, HSP90AA2P, KARS1, CPSF7, ITGB3, RUVBL2, TNK1, CENPE, HGS, ADAM28, RAP2B, MYO1C, CASK, RAC2, ETHE1, FNBP1L, KLC2, TMEM109, FGF18, ARHGAP35, PRKAB1, RELA, CSNK2A2, PACSIN3, PTPRE,
LIPE, MYH14, RXRG, SNW1, CBX3, FOXO3, RHOF, CBL, RPS28, SDCBP, RPS4X, RPSA, ARAP1, RALY, POLR1B, GNA12, VAC14, NRIP1, NLK, ANP32A, VPS4B, MKNK2, TELO2, APRT, RPTOR,
LIMK2, TUBAL3, TTN, FGF9, YTHDF2, RPL14, CYFIP1, MAPK3, VPS33A, RPL7, S100A8, CUL4A, CLIC1, ERF, MYL4, HSPD1, ABL2, ITPK1, FLII, SFT2D3, HSPA5, CXCL13, CDC5L, YWHAE, S1PR1,
CUX1, GHR, EXOC8, RPL11, ACSL3, MAP3K11, CAND1, DLST, DPYSL2, SACK1A, VAMP3, HNRNPAB, BIN1, PDE4A, M6PR, DDX3X, GSK3A, MYBBP1A, PFKL, SEPTIN11, TMX1, SCAMP3, NCOR2, CLGN, NCKAP1L,
KIF2C, HNRNPH3, ARL5A, CTPS1, SLC1A5, RGS19, ACOX3, HMMR, PMF1, AIMP1, VPS4A, DTYMK, SNRPD1, TOP2A, HNRNPH1, MARCKSL1, SMCHD1, PRPF8, RAB15, LSM3, DCK, PTGES2, SLC3A2, ADAP1, ACTN4,
GSK3B, RBM4, ATP5ME, EIF2B2, RDX, GAK, RPL30, NKTR, BCL2L1, ATAD1, RAB43, BLOC1S5, SLC25A13, PLEKHA5, FES, WLS, FHL2, TNPO2, NQO1, PSMD7, RBM14, YWHAH, PCBP1, ABR, ATP6V1H,
HAX1, TUBB4B, ATP1A3, CD46, ANXA2, RSF1, ACVR2B, ALYREF, KRT8, ATAD3B, GIGYF2, H4C6, SEC31A, HGF, LSM14A, EPHA5, IKBIP, PLEKHF2, FRMPD3, CXCR3, KRT19, DYRK1B, H1-2, TRAP1, CLK1,
FIG4, NAV1, S100A7, WASL, IRS1, H1-10, FAF2, MBNL1, NF2, NUCLEOLIN, EIF2B4, DIDO1, RALB, DNMBP, CKAP5, PTPN18, GOSR2, GNAI2, TYK2, EPRS1, EIF2S1, TGFBR1, RAB23, HLA-DRB1, COPE,
STK39, CKAP4, RPS19, CPSF6, ATP2B2, MAP2K2, TPD52, RAB2A, PAK2, LEO1, PLIN3, ARL2, GNB1L, LCK, STAB2, VPS26A, KIF4A, SERPINH1, NEU1, F11R, SEPTIN14, NCAPG, EGLN3, MBP, PSMB1,
MYOF, TFRC, CHCHD3, COASY, FRK, CAMKK2, PPP2CA, IPO5, DYNC1H1, AVPR2, NCSTN, SCFD2, GTF2I, KIF2A, VDAC2, SFXN1, UBA7, LMNA, NOXA1, ACTR3, MCM6, PPARG, ACTN1, NEK9, TBKBP1,
RHOG, PRP4K, OSBPL8, ARHGEF11, TAP2, ATF4, IL17RD, RAB10, CALM1, ATM, TXN, ILF2, GMFB, VTI1A, CUEDC2, PRDX6, ACTN3, SPIB, VAPA, ARL1, PITPNA, BET1, ARL8A, DOK1, SEPTIN7,
STARD10, ITGB1, STX16, DGKK, PCYOX1, SURF4, LIN7C, OGDH, PDCD10, PCNA, WWC1, SPHK1, TPM3, PHLDA2, FGFR4, APEH, ACP3, PICK1, TIA1, MAPT, SNX17, S1PR3, DYNC1LI2, PLEKHA7, SEC63,
ADAM10, RPS5, TNFRSF1A, DARS1, RAB18, PDK3, NOTCH1, WASHC2A, EIF2AK2, NTMT1, IFNG, UTP18, EEF1A1, TNK2, LLGL2, GAPVD1, SLC25A12, RPL13, EPS15L1, ARAP3, FRS3, HNRNPA0, IARS1, ELK4, FGF4,
MAP1B, GATA6, RAB5B, RHEB, ARCN1, ELMO3, HAUS1, ARHGEF26, ATXN10, RXRA, IFRD1, RPL32, AR, LIMK1, SRSF1, NKIRAS2, MOGS, STX17, RIGI, ADAMTSL4, ALK, HLA-DRA, HNRNPM, GH1, PRR4,
PPM1A, PLK3, FGF20, GABRR1, CAV1, AP3S1, CYTH2, OTULINL, LPCAT1, KRT18, TRAPPC5, MDH2, RPS21, SERBP1, FLNA, DOP1B, NAPA, CLPB, SEPTIN8, EDC4, SNAI1, PSMD1, BAZ1B, SLC9A1, IPO9,
TBC1D9B, HOOK2, FRYL, EPS15, IMMT, LRPPRC, CHMP1B, CDK1, GNAO1, ATP6V1G1, CHMP5, MCM7, NR3C1, TIAL1, COPB2, EXOC1, ANKRD17, UBE2O, KCNAB1, SDF4, UPF1, NQO2, CDK7, CYFIP2, NAT10,
PHB1, AGFG1, ANKHD1, RUNX1, OPLAH, CREB1, RAP1GDS1, XRCC5, ATF7, MIF, ARHGEF7, PACSIN2, JAK2, BLVRA, HMGB2, PRKCB, RNPEP, ALDH2, PPP1CA, PSMA5, OPA1, ANXA11, DRG1, ARFRP1, ADAM15,
GOLIM4, STAT6, IFI35, FNTA, SMC1A, ZFP36, NOP56, BLOC1S1, CSNK1E, HSP90B1, GNAI1, EIF4B, CNOT9, TBK1, CARD9, HNRNPC, ATP2A3, MRPL19, PSMD2, PAICS, ILKAP, NAGLU, KPNB1, CHRNA7, GORASP2,
SH3GLB2, LMAN2, SEPTIN2, CHMP6, SDHB, PLS1, DOK2, CCT4, EIF2B1, NSUN2, ILK, STX18, CIITA, ARHGEF6, MAPK8, EIF3K, U2AF2, BCL6, ERBIN, SMARCA4, EPS8L3, CIRBP, PDHA1, RPS6, SSRP1,
ARHGEF1, PES1, GSTP1, SHD, NR4A1, PIK3C2B, ARR3, DST, SYNCRIP, MCL1, COQ8A, GDI2, USP9X, PPA1, HNRNPD, NSMCE3, LYL1, NCKAP1, SH3GL2, ACVR1, EXOC7, STAT5A, GSTK1, TNFSF10, EEF1D,
MAP2K7, RPS9, NCOA6, RAPGEF4, EIF3I, YIF1A, SNCA, RPA1, ACTN2, ALDH1B1, CTPS2, FGF22, DYRK1A, DHCR24, ASPSCR1, HCFC1, RIC8A, AP2B1, DKC1, SCAP, RAB13, PSMD12, NAA15, NKX2-1, TYMS,
NTRK1, ATP6V1E1, ATP1A2, UBA1, CSDE1, OSBPL10, VPS25, PDCD6IP, HAUS3, CASP8, DDR1, SCRIB, HADHB, ERGIC1, GAA, LIMA1, ANP32B, GNA13, SCFD1, EIF5A2, RET, NUP205, STAT4, RUNX2, SMC4,
TFAM, ARF5, NEB, ADD1, CASP10, RPL23A, SMAD2, PPP2R2A, QKI, GRB10, ANXA5, SPECC1L, RPS20, AHCY, NUP153, MAP2K3, RABAC1, CCT3, STX12, ANXA3, LGMN, CAMK2B, DUSP4, CAMK2D, RPL31,
HDAC4, SRP9, CTNNA1, PPP2R5D, HAT1, TXLNA, DCAF7, ARHGDIB, MYO18A, PSMD14, EPS8L2, ERBB3, SGPL1, CXCL10, FERMT1, ADK, ACSL5, ATP6V1C1, BSG, TMED10, SETD3, VPS39, VPS52, DCTN3, MITF,
LRP10, STXBP3, SCAMP2, WDR83, SNX8, SPIN1, DDX5, ADD3, HEATR1, TLK2, KHSRP, BMPR1A, DOCK9, CCDC50, PFN1, HSPE1, FOS, FGF16, ACVR1B, OXSR1, DCC, MTOR, UBE2NL, SRRM2, ATP6V0D1,
PABPC3, IPO7, RABL2A, CRKL, GH2, SQSTM1, PKM, VAMP7, PLS3, PRMT1, PDCD4, RPS15A, UBTF, ELK3, NEFL, SMAD1, UCK2, BAIAP2, MOSPD2, CNOT3, HSD17B10, ASB2, PRKDC, RAB7A, CCT5,
FUBP1, SCARB2, HIPK1, ASNS, RPS27, HBG1, CAPZB, CISD2, HNRNPA1, SAR1B, LBR, RABL3, AURKB, RPL17, DNAJA1, DHCR7, ERLIN2, RASL11A, CAB39, PRKCE, LIFR, SLC6A4, SMARCA5, AFG3L2, EPS8,
TBC1D10B, VAPB, TUBB3, GOSR1, RIPK2, ARHGEF10L, RPL22, FGF7, RORA, AP1G1, EIF4EBP1, SERPINB8, CNGB3, BLOC1S6, MYO1E, RPL15, PLAT, ANXA4, CIC, RPS13, ENO1, CEBPB, PEA15, CDC42SE2, KIF5B,
CLTB, PABPC4, SNX9, RAF1, ARPC4, CD3E, PTPRR, PLA2G4A, RPN1, SQOR, CLTC, PRKCD, MAPK13, ITGAV, NUDT4, GART, G3BP2, RPS6KA3, BMP2K, PDCD6, PRRC2C, PRPSAP1, GRK2, TXLNG, VASP,
CDCA5, ABL1, NAP1L1, SEC23A, RPLP2, SPDEF, GNPAT, ESR1, GATA4, CYRIB, CNOT1, PCBP2, TUBB1, GRAMD1A, TMOD3, AP2A1, RHOT1, H2AX, CD24, EHF, PLLP, TPR, ETS2, CDX2, SNRPF,
GFPT1, HBZ, TNIP1, BCL2L11, RPS6KA1, LAMP1, NCF2, RAB6A, SHC1, DOCK5, RPS11, SHANK3, L1CAM, PUM1, SFXN3, AK2, TCERG1, CPLX1, FHL3, EPCAM, MSH2, VCAM1, YWHAQ, CORO7, CHD3,
IPCEF1, MAP3K7, TTI1, AP2M1, ACAP2, SART3, GSN, ACTBL2, INSR, PRDX2, PDPK1, ATP6V1D, SLC7A5, CDK11A, WASHC4, BAZ1A, ATP5F1A, SDC1, PFDN2, RPL35, SEC23B, SNTB2, NGF, UNC93B1, SPTBN1,
SACM1L, SGK1, LYPLA1, LGALS4, ARHGAP8, CDK9, KRT2, CCAR1, RPS3, SNU13, RUFY1, USO1, HSP90AB2P, NCOA3, HMGB1, TP53, HBA2, RPS26, TAP1, AKT1, BCAP29, ATL3, NAPG, TUBA1C, TARS1,
CAPN2, RPL21, TMPO, DCTPP1, SP3, DDX18, ATP5PO, EIF4E3, RINT1, KRT1, CDK13, POLD1, HNRNPF, PTPRB, EIF4G3, ASAH1, HIP1, PPP4R3A, MRTO4, TEC, TTC9C, ZWILCH, EIF2AK4, NEK6, HTT,
GMPS, STAM, GBA1, TFCP2, AP1S1, PRKCG, VPS11, PHB2, ELF1, PSMC5, ANKFY1, ACTB, EPB41L5, ATR, MRPL43, ADRB2, HARS1, TGS1, TCOF1, MCM5, STX3, IKBKB, KCTD12, MAP3K14, MTIF3,
CAPRIN1, GAB2, GNB1, CDT1, PTPN1, MYO7B, H1-5, COPZ1, PDE4B, WEE1, ARRB1, CLN5, MSN, SRP68, DHX8, CTNND1, RPL8, MOB1B, HLA-A, ACVR2A, PRKACA, KSR1, DIAPH1, UBE2M, CAPNS1,
DUSP5, LRPAP1, SDC4, ARHGAP18, CDIPT, ITGA6, HNRNPA3, MCM4, PDE4C, EPHB3, NFATC4, HNRNPU, VPS45, CSK, ATP1A1, RCC2, EIF3D, TRRAP, PTPN23, KIDINS220, CILK1, GOPC, PKN3, SEC61G, IGHG1,
MAFA, RAB9A, SDHA, PSMC6, MATR3, UBA52, LANCL1, MET, PDS5A, CMTM3, ILF3, HSP90AA1, SARNP, ABI1, PPP2R5B, VPS28, EPB41L3, MAD2L1, IMPDH2, HCK, DDB1, HSDL2, DUSP2, BRD4, RPL23,
SEPTIN10, CHMP4B, FGF5, EHD1, TUFM, SEL1L, TEK, NIBAN1, ETS1, RSU1, HSPB1, FLNC, SFN, GNA11, DHX15, GARS1, IL6R, YBX3, WASF3, SLC25A1, BRD3, PRAF2, SNX3, RPL19, SGK3,
MAPKAPK3, IFNGR1, GNPTAB, GANAB, YKT6, TRIM28, UBE3C, C1QBP, COMMD5, PPP1CC, TLN2, NUP188, ESYT2, CLNS1A, NEFM, DGKZ, TIMM50, DUSP23, SRI, CSNK1G3, PMVK, GPA33, CPNE3, FCSK, PTP4A3,
CD3D, CDK5, ROCK1, PDS5B, TPP1, DBN1, SYK, NEDD1, ATF2, TCF3, ALDOA, HBE1, TKFC, IL6ST, EIF2B5, DGCR8, TSC2, GOLGA7, COG5, GJA1, MAPKAPK5, CDC42, CSF2, BAG6, CEBPA,
PTPN5, HSP90AB1, RPL28, SF3B3, SNAPIN, TMEM33, RPL4, GBF1, MARK4, NOX5, MKNK1, SH3BP1, MDN1, NCF1, RPS6KA2, PLEKHH1, RAB11FIP5, PPIA, H2AC4, THRB, DUSP9, ATAD3A, ANAPC5, ABI2, KRT9,
PTGES3, NIBAN2, MARK2, RPS14, RYK, ARFGEF1, ARF4, IFNGR2, ALDH18A1, RSL1D1, PTPRJ, ARAF, CNGA1, GNAL, TNFAIP8, CSNK1G2, PTK2, CSE1L, AP2A2, ADAM17, PECAM1, SDC3, H2BC17, RANBP17, CDC23,
TGFB1, SLC24A1, PDZD8, PPA2, SET, DAZAP1, NIPSNAP1, SCYL2, LDHA, MOB1A, STXBP2, MCM3, CEP55, NEK11, ATF6, CPNE1, PAK4, DDX21, SORBS3, VRK1, RABEP1, YY1, AKR7A2, ATG7, CSN2,
RPS24, PML, PRKCQ, SRP54, FEV, RPL5, C2CD5, MAPK6, PLEC, TUBA1B, ARHGAP1, HIP1R, WASHC5, SHC2, PPP2CB, CALR, WASF2, KNTC1, MAP2K1, DNM1, FLOT1, ATP5F1C, FGF10, FARSB, G3BP1,
PSMA1, MICOS10, SNX13, ATP2A1, ATP6V1B2, OSBP, PFKFB3, PTPN9, ESYT1, RACGAP1, ETV3, UBXN1, UBAP2L, VIM, DGKE, SLC25A24, TRPV4, SAR1A, S100A9, AHRR, ACOT11, IER3, EXOC3, PHKG2, ACADVL,
ARHGAP21, CTSA, H1-4, NRDC, ATP6V1A, PIN1, TNIP2, RAB11B, GCN1, PTP4A1, PLEKHA2, MARK3, COG3, XRCC4, PRDX3, WDFY1, RARA, HSP90AA4P, CHMP1A, AFF4, ZAP70, FKBP8, STX4, ADRM1, CHP1,
PFKP, PDHB, EIF3A, KIF5A, ALDH1L2, ACACA, CLCN7, MAPK7, CYTH1, SLC30A9, EPB41L2, ANXA9, KIF20B, HNRNPR, RAC1, DUSP16, UBQLN1, RXRB, CDKN1A, CENPV, ARPC3, RHOA, TUBA1A, ITGB6, RPS16,
HDAC6, CNGB1, SCAMP1, DHX30, MAPK12, SLIRP, NAA10, BCAP31, SPIN3, EXOC6, NOP10, SEC24C, RAVER1, SMARCB1, HNF4A, SEC61B, RPS23, KL, RANBP1, NUP50, PSMC4, FGFR1, CNN2, PRKCA, DYNC1I2,
NEDD8, BABAM2, CDC25C, ARHGEF12, FANCI, EXOC5, BLOC1S2, CEP350, ELAVL1, GATA2, GRIPAP1, PGAM5, EIF3F, DUSP1, ARFGEF2, MAPK9, CHEK1, IQGAP2, NTPCR, DNMT1, SPRY2, PGAM1, TRAPPC3, YWHAG, CHD8,
EHD4, DIMT1, RRAS, CDH1, FAR2, RHOT2, ATP6V0C, FGF2, MEMO1, MYLK, TTLL12, DECR1, GNAI3, SNX1, MVP, LRCH1, BZW1, BRK1, SIK2, NUP214, PLA2G4C, PEBP1, FER, SEC22B, PPP1CB,
CD19, TJP1, FGR, SUPT20H, CD4, IFNAR1, CTNNB1, SWAP70, MYL6B, PRKN, BARD1, IKBKE, SLK, MAP4, AGK, RARB, ACTG1, LRRC8C, YWHAZ, HNRNPH2, ATAD3C, STEAP3, ITSN2, LYN, NEK2,
GNAQ, KIFC1, TLN1, ANXA6, RPS8, RBMX, PABPC1, FASN, RRAS2, ARF6, MNAT1, TUBA8, SNPH, CD9, ARL15, XPO4, CHD4, CDK4, DYNC1LI1, NFKBIA, ORAI1, TMED1, PRKAR2A, VPS29, RIMS1,
PGR, CYRIA, DHX16, KIF1A, TESK2, ULK3, BUB3, MYC, MAP3K1, SLC25A5, HIF1A, KRT10, CTSH, LRRC59, PITPNM1, APBB1, DGKQ, UBC, NSF, TRPC3, SEC16A, HLA-B, IKBKG, RAB5A, APOE,
PRKD2, EIF4A3, ERBB2, SNX15, OGDHL, EIF2AK1, ATP2B3, MYO6, MX1, ZFYVE1, COPRS, ACSM3, ENG, TRAPPC4, EEF1A2, SPIC, PPP5C, ESR2, KLC1, BCLAF1, SNX6, LSG1, PTPN6, TPPP, AZI2,
PIGS, SIGMAR1, VPS37B, NDUFS1, STK38, WDR77, C1orf116, NRBP1, CAT, ANXA7, ZFYVE9, STK4, H2AC21, SF3A1, TNPO1, KHDRBS1, PSPC1, RPL27A, ATP1A4, EEF1E1, DOCK8, STARD7, BLOC1S4, RPS6KC1, PLCB1,
SNCG, FGF19, SRPK1, MLLT1, VDAC1, POTEKP, LMO7, BLZF1, CCT8, PLA2G4D, PTK6, STAMBPL1, RAB35, METAP2, PJA1, PTK2B, HNRNPL, CDC42BPG, EPOR, PLD2, PIP4K2C, RPL12, MDM2, TOB1, SMC3,
NGFR, SYNJ2BP, COMMD3, CHMP2A, LAMP2, CPT1A, NUDC, LARS1, RAB1B, NR5A1, C11ORF48, PHLDA3, OSBPL11, FGF1, CUL3, SPINDOC, MACROH2A1, CCNH, MAP4K5, CD3G, WDFY3, SH3BP2, SPHK2, TUBB2A, SRSF9,
RPLP1, TP53BP1, SACK1G, FGFR3, DYNLL1, RAB3GAP2, ARPC5L, PHF5A, ACTC1, MAP2K4, MTPN, STXBP5, AAK1, HSF1, SNAP29, SNF8, PSMB6, PYCR1, SFPQ, SCP2, CYTH3, AIMP2, GRB2, RNH1, EIF4E,
SRC, NCOA1, NAAA, DDX39B, SNRPD3, TUBB4A, RFC4, IL2, KLB, GADD45GIP1, SCNN1G, NFKB1, SEC61A1, TBC1D1, NSDHL, EIF4G1, RIF1, BLVRB, SH3GLB1, TNKS2, EPHA2, HADHA, TSC1, SRSF6, POLR1C,
POTEE, TMOD2, SDC2, TBC1D4, B3GAT3, SH2B1, CSNK2B, STAT5B, GATA1, ERLIN1, ATF1, ATF6B, P4HB, TCP1, MASTL, STAT3, HLA-H, SEPTIN9, EIF3C, H1-1, SHC3, PSEN1, NIPSNAP2, KRAS, ALPK3,
CAMK2G, POLR1A, RBBP4, ZWINT, HDAC2, TNIK, RPL10A, CNPY3, WNK1, CSNK2A1, TOM1, PAK5, EIF2B3, STAG1, TWIST1, ERG, GOLPH3, FGF8, EIF3B, PIK3R1, HEATR3, DNM1L, PSMA6, RAB8A, AGPS,
RPS17, FGF6, SNAP23, NDUFA2, RAB17, USP8, XPO5, EXPH5, PSMA3, SF1, ACP1, SF3B1, CACYBP, STX7, CAPZA2, GPRC5A, POLR1F, ATP4A, XPOT, YBX1, ANKRD11, BAD, CCL11, PRKAB2, SMURF2,
MON2, SNX4, TAOK3, RPL35A, EIF4H, DYNLRB1, AXIN1, CNOT11, SREBF1, COLGALT1, ELF2, ELF4, CCND1, PIK3C2A, ZW10, ETF1, PPP1R12A, BCL2, HRAS, GNAT3, YARS1, RABGEF1, ITGA4, MCM2, IGF2R,
GLYR1, TARDBP, ECSIT, SREBF2, NPM1, CALCOCO1, PSMD13, GTPBP1, SSB, SND1, MYB, LRBA, UBE2N, RB1, MYH9, ITGA5, BLK, CCT2, SNX5, PPL, TPX2, PLEKHG3, LGR5, RPL3, TSPAN8,
XPO7, H2BC13, TPD52L2, STAT2, TUBA3C, AGPAT5, GAPDH, GFPT2, DDX1, ARHGAP17, IRF9, CSTF3, EBNA1BP2, NACA, APEX1, JUN, KTN1, CCNB1, EPHA7, CSNK1A1L, UQCRC2, FCGR2B, USP15, WASF1, PRKAA2,
BCR, ATP2A2, LGALS3, THRAP3, AURKA, NUDT21, RPS3A, RPS6KB2, ANXA1, RPS25, PPARA, PIK3R2, MVB12A, IDH2, TRIP13, PTPRH, ITGB4, CDC42BPB, MAPRE1, GALC, RPL36, RPS6KA5, RBM10, SRPK2, PDE4D,
TAOK1, ZFPL1, SNX12, RPS18, PLEKHA1, VPS16, WWP2, RPL26, USE1, CAMK2A, PPT1, ARF3, SUN2, TJP2, VPS33B, OLA1, PARP1, CD247, EGFR, SCYL1, FDFT1, EXOC2, SH2D3A, PSMC3, UBB,
SYNE2, PRDX1, FYN, MAPK14, MAP1S, STMN1, HNRNPA2B1, MAPK10, ID2, TANK, CLASP2, HSPA6, ERGIC3, MAP3K3, MYL6, JAK1, SNX2, BMF, RPLP0, EIF3E, BRAF, EEF1B2, MARS1, HSP90AB4P, ATP2B1,
TGFBRAP1, ARL8B, RAB33B, TAGLN2, QARS, CLTA, EIF4G2, NEFH, PLA2G1B, SNX14, TH, XPO1, TOMM34, MARK1, PKMYT1, TBC1D15, CCT7, DNAJC9, FGF17, TUBGCP2, CSNK1A1, ACSF2, FRS2, CSNK1G1, PSME3,
VCP, PTPN11, TMEM94, BZW2, DNM3, GOLPH3L, GRTP1, ALAD, ITGB2, EIF2S3, AP3B2, REPS1, PLEK2, DSTN, VPS51, XRCC6, CAP1, EEF2, PSAP, BOLA2, HNRNPK, PSMD3, HSF4, EP300, ECPAS,
PHLDB1, DCTN2, SMAD4, HSPA1B, MAPK8IP3, MYOCD

Gene set: MAPK1
mitogen-activated protein kinase 1. This gene encodes a member of the MAP kinase family. MAP kinases, also known as extracellular signal-regulated kinases (ERKs), act as an integration point for multiple biochemical signals, and are involved in a wide variety of cellular processes such as proliferation, differentiation, transcription regulation and development. The activation of this kinase requires its phosphorylation by upstream kinases. Upon activation, this kinase translocates to the nucleus of the stimulated cells, where it phosphorylates nuclear targets. One study also suggests that this protein acts as a transcriptional repressor independent of its kinase activity. The encoded protein has been identified as a moonlighting protein based on its ability to perform mechanistically distinct functions. Two alternatively spliced transcript variants encoding the same protein, but differing in the UTRs, have been reported for this gene. [provided by RefSeq, Jan 2014] (NCBI Entrez Gene Database, 5594)
Link: http://www.ncbi.nlm.nih.gov/gene/5594
